Organism: Homo sapiens
Source: Gene Ontology annotations
Aspect: biological process
Evidence codes: IEA electronic annotation; NAS non-traceable author statement

Genes annotated directly (8):
- IL4R (interleukin 4 receptor): involved in, NAS PMID:23103943
- IL4 (interleukin 4): involved in, NAS PMID:23103943
- IL13RA1 (interleukin 13 receptor subunit alpha 1): involved in, NAS PMID:23103943
- IL2RG (interleukin 2 receptor subunit gamma): involved in, NAS PMID:16477002; NAS PMID:23103943
- IL23A (interleukin 23 subunit alpha): involved in, IEA
- IL2RB (interleukin 2 receptor subunit beta): involved in, NAS PMID:16477002
- IL2 (interleukin 2): involved in, NAS PMID:16477002
- IL2RA (interleukin 2 receptor subunit alpha): involved in, NAS PMID:16477002

Complexes and other annotated entities (3):
- Interleukin-2 receptor-ligand complex: involved in, NAS PMID:16477002
- Interleukin-4 receptor-ligand type-1 complex: involved in, NAS PMID:23103943
- Interleukin-4 receptor-ligand type-2 complex: involved in, NAS PMID:23103943

Further genes annotated to more specific terms (162):
CD46, HMGB1, CD27, TRIB1, FOXP3, BTK, LGALS9, BRD2, IFNG, TGFB1, MIR21, LILRB2, ANXA1, GAS6, NFKBIZ, SMARCD3, AGER, SMARCD1, BRD4, TESPA1, ZAP70, IL34, PIK3R6, MIR486-1, KLHL25,
ACIN1, KAT5, HLA-DRB1, ACTL6B, FES, PLA2G3, DCSTAMP, CR1, TGFBR2, IL7, AXL, PPARGC1B, RARA, POU4F2, OCSTAMP, CD4, MDK, VNN1, NLRP3, ARID2, XBP1, RASGRP1, DLK1, IL23R, EEIG1,
CORO1C, EVI2B, FADD, TNFRSF11A, NFKBID, SMARCA2, SMARCB1, HAX1, ZBTB7B, OPA1, PRKCZ, IL4I1, UNQ5830/PRO19650/PRO19816, CCL19, ARID1B, RHOH, AP3B1, HCLS1, ZBTB1, SOX4, BRD7, LILRB4, TRAF6, LEF1, SMARCC2,
PCK1, CBFB, GLI2, FOXO3, PF4, NEDD9, PCID2, ZBTB16, TM4SF19, RUNX3, TNFSF4, RUNX1, XRCC6, TNFSF11, MALT1, ADAM8, MIR145, ZFP36L1, ID2, SMARCC1, SOCS1, GATA3, PNP, IL12B, AMBRA1,
SPI1, SOX12, RPTOR, EP300, PRKDC, INPP5D, IL12RB1, IL18, RHOA, RIPK1, NCKAP1L, CD86, PHF10, TMEM64, IL36B, CCR1, LIF, CD80, PRKCA, SMARCA4, CSF1, HSF1, ACTL6A, IL10, DUSP10,
TNF, CASP8, IHH, TREM2, IL7R, NOTCH2, SOCS5, SYK, GLI3, NKAP, PBRM1, SOX13, SMARCE1, SHH, SMARCD2, POU4F1, ACTB, HLA-G, CALCA, HLA-DRA, TESC, SART1, GPR65, IL5, BCL6,
IL17A, CD74, MMP14, VSIR, CTNNBIP1, DDRGK1, PPP3CA, ZMIZ1, TNFSF9, TYROBP, ARID1A, RAG1

GO term: positive regulation of leukocyte differentiation
Any process that activates or increases the frequency, rate or extent of leukocyte differentiation.
Identifier: GO:1902107
Synonyms: positive regulation of immune cell differentiation; positive regulation of leucocyte differentiation; up regulation of immune cell differentiation; up regulation of leucocyte differentiation; up regulation of leukocyte differentiation; up-regulation of immune cell differentiation
Parent terms: is a regulation of leukocyte differentiation; is a positive regulation of hemopoiesis
Regulates: positively regulates leukocyte differentiation
Child terms with annotated genes: positive regulation of myeloid leukocyte differentiation (57); positive regulation of lymphocyte differentiation (114); positive regulation of dendritic cell differentiation (3)
